Organism: Bos taurus
Source: Gene Ontology annotations
Aspect: cellular component
Evidence codes: IBA biological aspect of ancestor; IEA electronic annotation

Genes annotated directly (5):
- RAD21: part of, IEA
- SGO1 (shugoshin 1): part of, IBA
- SGO2 (shugoshin 2): part of, IBA
- SMC3 (structural maintenance of chromosomes 3): part of, IBA
- STAG2: part of, IEA

GO term: mitotic cohesin complex
A cohesin complex that mediates sister chromatid cohesion during mitosis; has a subunit composition distinct from that of the meiotic cohesin complex.
Identifier: GO:0030892
Parent terms: is a cohesin complex
